Organism: Mus musculus
Source: Gene Ontology annotations
Aspect: biological process
Evidence codes: IMP mutant phenotype

Genes annotated directly (5):
- Bbs10 (Bardet-Biedl syndrome 10): acts upstream of or within, IMP PMID:36125046
- Cfh (complement component factor h): acts upstream of or within, IMP PMID:24929970
- Gnat2 (G protein subunit alpha transducin 2): acts upstream of or within, IMP PMID:23580486; IMP PMID:29518352
- Naglu (alpha-N-acetylglucosaminidase (Sanfilippo disease IIIB)): acts upstream of or within, IMP PMID:26607664
- Ndp (Norrie disease (pseudoglioma) (human)): acts upstream of or within, IMP PMID:9071226

GO term: cone retinal bipolar cell differentiation
The process in which a relatively unspecialized cell acquires the specialized features of a cone retinal bipolar cell.
Identifier: GO:1904390
Synonyms: cone bipolar cell differentiation; retinal cone bipolar cell differentiation
Parent terms: is a retinal bipolar neuron differentiation
